Organism: Gallus gallus
Source: Gene Ontology annotations
Aspect: molecular function
Evidence codes: IBA biological aspect of ancestor; IEA electronic annotation

Genes annotated directly (5):
- ASMTL (acetylserotonin O-methyltransferase like): enables, IEA; IBA
- ENPP1 (ectonucleotide pyrophosphatase/phosphodiesterase 1): enables, IEA
- ENPP3 (ectonucleotide pyrophosphatase/phosphodiesterase 3): enables, IEA; IBA
- ITPA (inosine triphosphatase): enables, IEA
- NUDT15 (nudix hydrolase 15): enables, IEA

Further genes annotated to more specific terms (2):
- NUDT1 (nudix hydrolase 1)
- DUT (deoxyuridine triphosphatase)

GO term: nucleoside triphosphate diphosphatase activity
Catalysis of the reaction: a nucleoside triphosphate + H2O = a nucleotide + H+ + diphosphate.
Identifier: GO:0047429
Synonyms: nucleoside-triphosphate diphosphatase activity; nucleoside-triphosphate diphosphohydrolase activity; nucleoside-triphosphate pyrophosphatase activity
Parent terms: is a pyrophosphatase activity
Child terms with annotated genes: dUTP diphosphatase activity (1); 8-oxo-7,8-dihydroguanosine triphosphate pyrophosphatase activity (2); dATP diphosphatase activity (1); 8-oxo-7,8-dihydrodeoxyguanosine triphosphate pyrophosphatase activity (2); dITP diphosphatase activity (1); ITP diphosphatase activity (1); XTP diphosphatase activity (1); ATP diphosphatase activity (1); 2-hydroxy-ATP hydrolase activity (1); 2-hydroxy-dATP hydrolase activity (1)
